Gene set: PMC8791933-41598 2022 4817 MOESM3 ESM.xlsx-DUX4 Signature genes-Unnamed 1 DUX4
Species: Homo sapiens
Database: Enrichr library Rummagene transcription factors
Study: PMC8791933
Set type: gene sets mined from supplementary tables of open-access papers
Resource: https://rummagene.com/

Genes (33):
- TRIM49B (tripartite motif containing 49B)
- RFPL4AL1 (ret finger protein like 4A like 1)
- ALPI (alkaline phosphatase, intestinal)
- TRIM49D2 (tripartite motif containing 49D2)
- TRIM64 (tripartite motif containing 64)
- ALPG (alkaline phosphatase, germ cell)
- TRIM49 (tripartite motif containing 49)
- MBD3L4 (methyl-CpG binding domain protein 3 like 4)
- CCNA1 (cyclin A1)
- ZSCAN4 (zinc finger and SCAN domain containing 4)
- RFPL1 (ret finger protein like 1)
- KHDC1L (KH domain containing 1 like)
- TRIM49C (tripartite motif containing 49C)
- TRIM43B (tripartite motif containing 43B)
- MBD3L3 (methyl-CpG binding domain protein 3 like 3)
- TRIM64C (tripartite motif containing 64C)
- RFPL4A (ret finger protein like 4A)
- MBD3L5 (methyl-CpG binding domain protein 3 like 5)
- RFPL3 (ret finger protein like 3)
- TRIM43 (tripartite motif containing 43)
- TRIM49D1 (tripartite motif containing 49D1)
- TRIM77 (tripartite motif containing 77)
- SLC34A2 (solute carrier family 34 member 2)
- TRIM51 (tripartite motif-containing 51)
- KHDC1 (KH domain containing 1)
- RFPL4B (ret finger protein like 4B)
- KLF17 (KLF transcription factor 17)
- MBD3L2 (methyl-CpG binding domain protein 3 like 2)
- TRIM51G (tripartite motif-containing 51G)
- ALPP (alkaline phosphatase, placental)
- MBD3L2B (methyl-CpG binding domain protein 3 like 2B)
- TRIM64B (tripartite motif containing 64B)
- RFPL2 (ret finger protein like 2)
